# digestive tract mesoderm development

Organism: Drosophila melanogaster
Source: Gene Ontology annotations
Aspect: biological process
Evidence codes: IMP mutant phenotype

The process whose specific outcome is the progression of the digestive tract mesoderm over time, from its formation to the mature structure. The digestive tract mesoderm is portion of the middle layer of the three primary germ layers of the embryo which will go on to form part of the digestive tract of the organism.

Genes annotated directly (5):
- wb (wing blister): involved in, IMP PMID:21377458
- thr (three rows): involved in, IMP PMID:21377458
- pim (pimples): involved in, IMP PMID:21377458
- sli (slit): involved in, IMP PMID:21377458
- scw (screw): involved in, IMP PMID:21377458

Identifier: GO:0007502
Parent terms: is a tissue development; is a animal gross anatomical part developmental process; part of mesoderm development; part of digestive tract development
